GO term: basolateral protein secretion
Species: Rattus norvegicus
Database: Gene Ontology annotations
Description: The controlled release of proteins from a cell at the sides which interface adjacent cells and near the base.
Identifier: GO:0110010
Parent terms: is a protein secretion
Aspect: biological process
Evidence codes: IDA direct assay

Genes annotated directly (1):
- Slc4a8 (solute carrier family 4 member 8): involved in, IDA PMID:21195699
